Organism: Homo sapiens
Source: GenCC gene-disease validity submissions

Genes (1):
- NEFH (neurofilament heavy chain): definitive (autosomal dominant, ClinGen) PMID:9388258 PMID:9763431; strong (autosomal dominant, Labcorp Genetics (formerly Invitae)) PMID:27040688 PMID:28709447; strong (autosomal dominant, PanelApp Australia) PMID:27040688 PMID:28709447

Disease: Charcot-Marie-Tooth disease axonal type 2CC
Identifier: MONDO:0014836
